anus disease
Homo sapiens, Harmonizome dataset DISEASES Text-mining Gene-Disease Association Evidence Scores

Set type: disease
Association: gene-disease associations from automated text-mining of biomedical literature
Measurement: association by text-mining

Genes (40):
APOLD1 ITGA2 ARHGEF16 TAGAP SUCLG1 STK10 CD4 ADH7 PATE1 FLNA DYNLRB1 ALDH3A1 IRX2-DT ADH1A CAMP ADH4 TOX PITX1 GNAQ SERPIND1 ADH1B OR10T2 BMPR2 GPANK1 GNA11
TGFB3 ALDH2 LDHA FHIT PDE5A ADM IDH2 TGFB2 NOD2 NOS3 IDH1 TBX1 NOS2 MPO MMP7
